Organism: Gallus gallus
Source: Gene Ontology annotations
Aspect: biological process
Evidence codes: IBA biological aspect of ancestor; IEA electronic annotation; TAS traceable author statement

Genes annotated directly (6):
- ASCL1 (achaete-scute family bHLH transcription factor 1): involved in, IEA
- ATOH1 (atonal homolog 1 (Drosophila)): involved in, IBA
- ATOH7 (atonal bHLH transcription factor 7): involved in, TAS PMID:15901663; IBA
- POU3F2 (POU class 3 homeobox 2): involved in, IEA
- TFAP4 (transcription factor AP-4): involved in, IBA
- CHRD (chordin): involved in, IEA

Further genes annotated to more specific terms (12):
- MNR2 (homeodomain protein)
- JAG2 (jagged canonical Notch ligand 2)
- POU4F1 (POU class 4 homeobox 1)
- DLL4 (delta like canonical Notch ligand 4)
- ISL2 (ISL LIM homeobox 2)
- MNX1 (motor neuron and pancreas homeobox 1)
- ISL1 (ISL LIM homeobox 1)
- TBR1 (T-box, brain, 1)
- LMO4 (LIM domain only 4)
- FOXN4 (forkhead box N4)
- DLL1 (delta like canonical Notch ligand 1)
- PRDM12 (PR/SET domain 12)

GO term: neuron fate commitment
The process in which the developmental fate of a cell becomes restricted such that it will develop into a neuron.
Identifier: GO:0048663
Synonyms: neuron lineage restriction; neuronal lineage restriction
Parent terms: is a cell fate commitment; part of neuron differentiation
Child terms with annotated genes: noradrenergic neuron fate commitment (1); forebrain neuron fate commitment (1); neuron fate specification (10); inner ear receptor cell fate commitment (1); ventral spinal cord interneuron fate commitment (3)
